BHLHA9 (basic helix-loop-helix family member a9)
Homo sapiens, ChEA3 tissue library, adipose

Content: genes co-expressed with the factor in samples of this tissue

Co-expressed genes (300):
PEBP4, KCNK12, LINC03040, CENPVL3, PLCH1, ZSCAN1, ENTPD2, SLC4A11, PRRT4, MID1IP1, KLRG2, MEF2B, PPIF, SLC2A5, PRR18, PCDHA12, AMH, AP000344.4, PCDHA2, UCP1, PIGQP1, PRSS35, PCDHB2, LHX8, PLEKHH1,
CALY, NKAIN4, RP11-261B23.1, MAB21L2, PCDHGB6, RBM46, RP11-278L15.4, RP11-662I13.1, COL4A5, TGFB2, GPR62, TP53INP2, NLRP2, NEUROG3, FABP7, DLX1, DLX2, MSX2, ACHE, S100A5, GEMIN8P4, CLPTM1, LCNL1, RP11-158L12.2, FRZB,
RPL17P46, CENPVL1, RP11-141O19.1, FASN, IDH2, CNTN5, ALDH1L1, CLDN15, AACS, RP11-927P21.9, GAL3ST3, C19orf81, APOE, IGFBP2, RP11-554D14.2, POU3F1, GPR37, HMGA1P3, OGDHL, FRMD7, CCDC190, EXTL3, LRIT2, UNC93B6, SLC4A2,
EDN2, SREBF1, COL27A1, PI15, KLF5, FOXD4L1, OCA2, LCN12, PSD2, RP11-434D2.9, NYX, PSKH1, FADS2, SULT1E1, PCDHGB1, COL9A3, OR7E19P, AC016629.7, WLS, RP1-34B20.4, HMGN1P3, ATG9B, DKK2, PTGDS, MMP23A,
FLRT3, BP-2168N6.3, SIX1, SLITRK6, IVD, PCDHA11, EDNRA, ECEL1P2, AC234582.1, AMN, AC138028.1, COL11A1, DHCR7, MOGAT2, TMPRSS5, JPH3, WFIKKN2, CTD-2008P7.6, ATP6AP1, IGSF9B, ABCB8, RPS15AP36, OBSL1, CYP21A1P, P3H2,
SLC33A2, CTB-70D19.1, ARMC12, PNPLA3, MISP, XXBAC-BPG248L24.12, IGF2, ME1, LRRC31, PAPLN, CTD-2012J19.2, FHL2, GSDMC, RP5-831C21.1, NXPH4, TRIM67, CATSPERQ, BCAR1P1, SREBF2, CDHR1, PAQR9, SLC2A12, EFS, ICAM5, PCDHA1,
NOXO1, NT5C1B-RDH14, RP11-348H3.4, LSS, GABRR2, ZNRF2P3, LPCAT3, AC010740.1, SLC1A5, RP11-73E17.3, RGS9BP, OBSCN-AS1, U91328.2, EMC10, CTXN1, ARHGAP23, RP11-348H3.5, FDPS, SAMD10, BUD13P1, SULT4A1, RP11-279O22.1, RP11-11A9.1, CTD-2266L18.1, CYCSP46,
ARHGEF16, AC004987.10, ATP5MFP3, OR52K1, OR51R1P, CLCN4, NAT2, GAGE12B, CDO1, UBQLN4P2, MRPS16P1, ELAVL2, AC008173.1, QPRT, DHCR24, FAM171A2, CACNA2D4, GLIS1, RP4-620F22.3, RP11-457P14.6, CASQ2, APLP1, TTYH3, G6PD, RP13-395E19.2,
RP13-608F4.5, DYRK1B, PIK3R2, CCL25, RAD51AP2, AP000593.6, RP11-359E7.3, H2AC9P, SC5D, TUBB2B, TRBV20OR9-2, TSEN15P1, SLC20A2, CCND3, CHCHD2P6, RP13-565O16.2, SLC22A17, PC, RP11-432M24.4, MAGED2, KB-1562D12.2, SLC38A12, RP11-96J19.4, C4B, ENDOD1,
UBTD1, CD82, ABCG1, SLCO4C1, TMEM198, RP11-649E7.8, FZD2, CH507-236L23.2, CH507-338C24.2, RP11-671E7.1, CASKIN1, POMT2, NID2, CIB3, CRH, NPW, AC018755.16, COL21A1, SALL1, KRTAP10-6, CADM4, AC020915.2, CHPF, SEPTIN2P1, CACNA1H,
EFNA2, INHA, BMP1, AP000619.5, RP11-343B22.2, RP11-208G20.2, ACTG2, ERG28, SPRR2F, RP11-740C1.2, MATN3, TTC29, AC073135.7, SEPTIN14P13, SEPTIN14P3, SEPT14P9, TM7SF2, NANOGP3, RP11-12N13.1, ZFTA, MPRIPP1, SLC22A12, MAP6, PAK5, GS1-393G12.13,
RP13-766D20.1, ACO2, CTD-2528L19.3, CMBL, RP1-90J20.14, WNT8B, GRXCR1, PPM1H, RP11-787P24.2, CH17-8C20.4, MAGEL2, AC016292.3, RP11-712B9.5, CH507-145C22.2, DNAJC30, RP11-178L8.4, PRUNE2, CHST2, PDIA3P2, TRBV25OR9-2, AC024361.1, RP11-366M4.14, MST1P2, NSMF, TSSK1A
